Microphakia
Homo sapiens, Human Phenotype Ontology gene annotations

Abnormal smallness of the lens.

Identifier: HP:0012376
Synonyms: Small lens
Parent terms: is a Aplasia/Hypoplasia of the lens

Genes with this phenotype in their diseases (3):
- CPAMD8 (C3 and PZP like alpha-2-macroglobulin domain containing 8): anterior segment dysgenesis 8 (OMIM:617319, 1/3)
- HMX1 (H6 family homeobox 1): oculoauricular syndrome (OMIM:612109, 2/3)
- LMX1B (LIM homeobox transcription factor 1 beta): nail-patella syndrome (OMIM:161200)
